Gene set: ip6k2
Species: Homo sapiens
Database: Harmonizome dataset GeneRIF Biological Term Annotations
Description: inositol hexakisphosphate kinase 2. This gene encodes a protein that belongs to the inositol phosphokinase (IPK) family. This protein is likely responsible for the conversion of inositol hexakisphosphate (InsP6) to diphosphoinositol pentakisphosphate (InsP7/PP-InsP5). It may also convert 1,3,4,5,6-pentakisphosphate (InsP5) to PP-InsP4 and affect the growth suppressive and apoptotic activities of interferon-beta in some ovarian cancers. Alternative splicing results in multiple transcript variants encoding different isoforms. [provided by RefSeq, Jul 2008] (NCBI Entrez Gene Database, 51447)
Set type: biological term
Association: gene-biological term associations from literature-supported statements describing functions of genes
Measurement: association by literature curation

Genes (6):
ATM, IP6K2, PRKDC, TELO2, TP53, TTI1
